# CD8-positive, alpha-beta intraepithelial T cell differentiation

Organism: Mus musculus
Source: Gene Ontology annotations
Aspect: biological process
Evidence codes: IDA direct assay; IMP mutant phenotype

The process in which a precursor cell type acquires the specialized features of a CD8-positive, alpha-beta intraepithelial T cell. Intraepithelial T cells are found among epithelial cells in mucosal areas and have distinct phenotypes and developmental pathways.

Genes annotated directly (1):
- Gpr18 (G protein-coupled receptor 18): acts upstream of or within, IDA PMID:25348153; IMP PMID:25348153

Identifier: GO:0002300
Synonyms: CD8-positive, alpha-beta intraepithelial T lymphocyte differentiation; CD8-positive, alpha-beta intraepithelial T-cell differentiation; CD8-positive, alpha-beta intraepithelial T-lymphocyte differentiation
Parent terms: is a alpha-beta intraepithelial T cell differentiation; is a CD8-positive, alpha-beta T cell differentiation
